# Anaplastic oligoastrocytoma

Organism: Homo sapiens
Source: Enrichr library Rare Diseases GeneRIF Gene Lists
Set type: genes associated with a disease
Resource: https://www.ncbi.nlm.nih.gov/gene/about-generif

Genes (71):
- ACTN4 (actinin alpha 4)
- ARHGDIA (Rho GDP dissociation inhibitor alpha)
- ATRX (ATRX chromatin remodeler)
- BCL2 (BCL2 apoptosis regulator)
- BRAF (B-Raf proto-oncogene, serine/threonine kinase)
- CAV1 (caveolin 1)
- CCND1 (cyclin D1)
- CD44 (CD44 molecule (IN blood group))
- CDK4 (cyclin dependent kinase 4)
- CDKN2A (cyclin dependent kinase inhibitor 2A)
- CHI3L1 (chitinase 3 like 1)
- CSPG4 (chondroitin sulfate proteoglycan 4)
- DCX (doublecortin)
- EGFR (epidermal growth factor receptor)
- EMP3 (epithelial membrane protein 3 (MAM blood group))
- FASN (fatty acid synthase)
- FGFR1 (fibroblast growth factor receptor 1)
- GDI1 (GDP dissociation inhibitor 1)
- GFAP (glial fibrillary acidic protein)
- GSTM1 (glutathione S-transferase mu 1)
- GSTP1 (glutathione S-transferase pi 1)
- GSTT1 (glutathione S-transferase theta 1)
- H3-4 (H3.4 histone, cluster member)
- HOTAIR (HOX transcript antisense RNA)
- HPSE (heparanase)
- HRAS (HRas proto-oncogene, GTPase)
- IDH1 (isocitrate dehydrogenase (NADP(+)) 1)
- IDH2 (isocitrate dehydrogenase (NADP(+)) 2)
- IL10 (interleukin 10)
- KAZALD1 (Kazal type serine peptidase inhibitor domain 1)
- KLF6 (KLF transcription factor 6)
- MBP (myelin basic protein)
- MDM2 (MDM2 proto-oncogene)
- MDM4 (MDM4 regulator of p53)
- MET (MET proto-oncogene, receptor tyrosine kinase)
- MGMT (O-6-methylguanine-DNA methyltransferase)
- MIF (macrophage migration inhibitory factor)
- MIR10B (microRNA 10b)
- MKI67 (marker of proliferation Ki-67)
- MMP9 (matrix metallopeptidase 9)
- MSH6 (mutS homolog 6)
- MYC (MYC proto-oncogene, bHLH transcription factor)
- NES (nestin)
- NF1 (neurofibromin 1)
- NLGN3 (neuroligin 3)
- NOTCH1 (notch receptor 1)
- NUP107 (nucleoporin 107)
- OLIG2 (oligodendrocyte transcription factor 2)
- PDGFB (platelet derived growth factor subunit B)
- PIK3C2B (phosphatidylinositol-4-phosphate 3-kinase catalytic subunit type 2 beta)
- PIK3CA (phosphatidylinositol-4,5-bisphosphate 3-kinase catalytic subunit alpha)
- PRDX6 (peroxiredoxin 6)
- PTEN (phosphatase and tensin homolog)
- PTGS2 (prostaglandin-endoperoxide synthase 2)
- PTN (pleiotrophin)
- RAB27B (RAB27B, member RAS oncogene family)
- RB1 (RB transcriptional corepressor 1)
- RCOR1 (REST corepressor 1)
- REST (RE1 silencing transcription factor)
- RTN4 (reticulon 4)
- SOX17 (SRY-box transcription factor 17)
- SOX6 (SRY-box transcription factor 6)
- STMN1 (stathmin 1)
- TCF12 (transcription factor 12)
- TERT (telomerase reverse transcriptase)
- TFAP2A (transcription factor AP-2 alpha)
- TGFB2 (transforming growth factor beta 2)
- TP53 (tumor protein p53)
- WIF1 (Wnt inhibitory factor 1)
- XPO7 (exportin 7)
- ZAR1 (zygote arrest 1)
